Organism: Homo sapiens
Source: Harmonizome dataset InterPro Predicted Protein Domain Annotations
Set type: protein domain
Association: protein-protein domain associations by sequence similarity to domain signatures
Measurement: association by computational motif search

Genes (7):
ACACA ACACB CAD CPS1 MCCC1 PC PCCA

Gene list: Carbamoyl-phosphate synthetase large subunit-like, ATP-binding domain
Link: https://www.ebi.ac.uk/interpro/entry/IPR005479
